Organism: Homo sapiens
Source: Enrichr library Elsevier Pathway Collection
Set type: genes taking part in a curated pathway
Resource: http://www.transgene.ru/disease-pathways/

Genes (165):
ACE, ACE2, ACVRL1, ADIPOQ, ADM, ADORA2A, AGT, AGTR1, ALOX5, ALOX5AP, ANGPT1, ANGPT2, APLN, APOE, ATF7IP, BMP2, BMP4, BMPR1A, BMPR1B, BMPR2, CALCA, CAV1, CAV2, CCK, CCL2,
CCN2, CD40LG, CDKN1B, CMA1, CX3CL1, CX3CR1, CXCL12, CXCR4, CYBB, CYP2C19, DCN, DDAH1, DDAH2, DUSP1, ECE1, EDN1, EDN3, EDNRA, EDNRB, EGFR, EGR1, ELANE, ELN, ENG, EPAS1,
EPO, EPOR, F2, F5, FGF2, FGFR1, FPR1, G6PD, GATA4, GHRL, HGF, HIF1A, HIF3A, HLA-B, HLA-DPB1, HMGB1, HMGCR, HMOX1, HSP90AA1, HTR1A, HTR1B, HTR2A, HTR2B, HTR2C, ID1,
IL1B, IL1RN, IL6, IL6R, KCNA5, KCNC1, KCNK3, KDR, KNG1, LGALS1, MAPK14, MEOX2, MIR21, MME, MMP2, MMP9, m_Retnla, NFATC2, NFATC3, NOS2, NOS3, NOX4, NPPA, NPPB, NPPC,
NPY, PDE4A, PDE5A, PDGFA, PDGFB, PDGFRB, PF4, PGF, PIM1, PLAU, PLG, PPARG, PRKCA, PRKG1, PTAFR, PTEN, PTGIS, PTGS2, RAF1, RETNLB, RHOA, ROCK1, S100A1, SELP, SERPINC1,
SERPINE1, SFTPB, SGK1, SHROOM3, SKP2, SLC6A4, SLC9A1, SMAD3, SMAD9, SOD2, SOD3, SPP1, SRC, STAT3, TAC1, TACR1, TBXA2R, TDO2, TEK, TERT, TFPI, TGFA, TGFB1, TGFBR1, TGFBR2,
THBD, THBS1, TIMP1, TLR4, TNF, TNFRSF11B, TNFSF14, TPH1, TRPC6, UTS2, VCAM1, VEGFA, VEGFB, VIP, XDH

Gene set: Proteins Involved in Pulmonary Hypertension
